NCOR1 (nuclear receptor corepressor 1)
Homo sapiens, ChIP-Atlas target genes

Method: ChIP-seq peaks within 1 kb of the transcription start site, averaged over public experiments; at most 1,000 genes are listed

Genes ranked by mean peak score (1000):
MTRNR2L8, MTRNR2L2, MOB1B, MAN2A2, C21orf58, C3orf86P, RGPD2, RGPD1, NFE2, MARCHF2, WDR74, GYPB, HDAC6, SLFN14, SPATC1L, VILL, RFX1, KIAA1586, IL1R1, CASS4, GYPE, ST6GAL1, TCP11L2, YJU2, SDE2,
GP1BB, ZNF451, BNIP3L, BTNL10P, H4C4, FKBP8, LYL1, RIPOR3, DNAJB2, ZSCAN31, TBL1X, RUNX1T1, UBE3B, TMBIM1, PPOX, MAP1LC3B2, SAMD4A, CHCHD2, GYPA, UROD, SREBF1, PTMS, SACK1A, C1orf174, ERMAP,
KMT5A, CMIP, GBA1, S100Z, MTRNR2L9, LPCAT3, SPRTN, EXOC8, TMEM87B, INO80B, TAL1, HMBS, PRR5, PPP6R1, TFR2, HEMK2, SPECC1, BLVRB, SLC25A37, WRN, OR52A1, POLM, PRAME, PTK2, ANKRD26,
HERC1, EPS15, RHBDD1, ALKBH7, JMJD1C, SIRT4, TRIM6-TRIM34, TRIM6, MST1, RHOT1, GUK1, POLDIP3, SIRT1, HEMGN, ATP2C1, MED25, POLR3B, HNMT, H4C3, H4C8, CA1, PAXBP1, USP6NL, CD33, TRIB1,
OBSL1, INHA, TTI2, USP9X, GRAP2, IL33R, RNF145, ISG20, KDM3A, SPOP, NIBAN3, FABP6, PITHD1, KMT2A, FBRS, PREB, POU2F1, DHX9, SRSF10, SPINK4, NR4A1, COXFA4, CPQ, CCRL2, AP1M1,
PLSCR2, CCNI, ADI1, MTRNR2L10, CLTC, ANK1, STAT6, BCL2L13, TMCC2, YWHAH-AS1, COX7A2L, H4C12, TMEM9, THOC3, TMCC1, TUBD1, RPS6KB1, USP32, SLC45A4, H4C11, PCIF1, MAPK1, RABEP2, DDIT4, PHF12,
PRXL2B, SOCS2, RBM7, C11orf71, C10orf88, LST1, TMEM248, FAM178B, NBEAL2, HSPE1-MOB4, HSPE1, HSPD1, ZNF510, PI16, VPS35L, COPS4, CD59, POLR2J3, C12orf57, UBASH3A, DAGLB, TOMM20, TMCO6, TLE2, PIGV,
CRKL, TBX19, NUP107, TRMT2A, RANBP1, HMX3, DNAJA3, DMTN, CXorf38, KHDRBS1, HES1, ABCF3, VWA7, CCDC12, SLC2A11, GRAMD2B, XRCC5, NADK, AFF3, SUV39H1, CGREF1, CNKSR3, HEXIM1, HINT1, POLA2,
AIG1, MYL12A, HNRNPH1, RNF149, CAT, NUF2, MYO18A, PLEKHA1, MBNL1, TIMM10, TNPO3, CSTF1, AURKA, LUC7L2, ATP6V1H, ATAD2, SKIC2, NELFE, XRCC2, NDUFS7, ZNF76, FOXO3, HPN, MAST4, MCRS1,
WNK4, RPL27, PES1, PUS10, PEX13, SCN9A, FMC1-LUC7L2, FAM222B, TLR5, NFE2L2, PCGF5, RNFT1, TXNIP, TTC16, PTRH1, H4C15, H4C14, SMARCA4, MOK, RHCE, RAB35, NUP214, MSL2, WDR13, ATG4D,
SUGP2, ARMC6, GPHRA, FOXS1, THAP7, RAB18, FAM117B, TMPPE, GLB1, TRIM69, DMBX1, RSRP1, DENND4B, CBFA2T3, POLA1, PAGR1, FSD2, GP6, H2AZ2, TRMO, AQP10, RAB3IL1, WDR4, FAM220A, TMEM182,
SLC67A2, SMIM11B, SMIM11, MGAT5, NIP7, COG8, RBBP5, NBPF1, KCTD9, CDCA2, NFX1, MORC3, AXL, FAM24B, PICALM, KDM4C, SMIM14, FASTKD1, CD38, ATP6V0E2, SAMHD1, POLR1B, ICAM2, RUNX1, DEK,
NME1-NME2, NME1, MDM4, MTIF2, CAB39, BHLHE40, P2RX6, ZNF576, RFT1, IRGQ, IFNAR1, FMC1, MIS18A, CSNK1A1, TBPL1, BRWD1, SRFBP1, RUFY3, ZNF674, RBPJ, SSBP1, EHD1, CMTM3, CRLS1, ABCC5,
SKIL, ECH1, IFI44L, RAB4B, SPMIP8, NFKBIA, NPAT, ATM, CKLF-CMTM1, CKLF, CDC7, MDC1, RGS3, CASC3, ZBTB40, CCL3, CBLB, AIM2, TTC31, PALB2, THUMPD3, SAYSD1, RILP, MYCBP2, MRPL2,
KLC4, BLCAP, SH2B1, MYL12B, OCIAD1, SPIDR, OBI1, TRIM22, SPN, SYNGR4, SMG6, ADGRF3, TK1, STK32C, LRRC27, CALM2, BTBD19, EID2B, CHPT1, RSF1, EXOSC4, AAMDC, ZBTB20, MYO1C, RMND1,
DCPH1, TGIF1, NEK2, KAT6A, TSLIG3A, IL1RN, PRPSAP1, TNRC6B, MRPL45, SPATA1, KYAT1, GNG5, HK1, PPIL2, CS, ZNF3, TLR1, NUCB2, HEPH, CENPF, CCNG2, SPPL2A, SLC30A6, SCAF11, CFAP107,
RAB5B, SNAP47, PPP2CA, JMJD4, ETV4, LONP1, CATSPERD, RBIS, SPDYC, GFOD1, IGF2BP3, LOC100289561, CHD1, PAX6, CAST, IVNS1ABP, IDO1, TCFL5, DYNLT4, KEL, PRMT2, VPS26B, NCAPD3, BAG6, SLC33A1,
H4C2, HNRNPUL1, HHEX, AP3B1, DDX60, CMAS, ATAD2B, TOR1B, LDLRAD4, MRPL54, MEF2C, TXNDC2, MAPKAPK3, EPB42, CISH, BCL6, TOR1AIP1, TMEM64, TRAF3IP3, AQP8, STAT3, ABCB8, TRIB3, DNAJB4, SHC1,
CKS1B, STAT1, ABHD2, TMC6, ESCO1, HBS1L, PPCDC, CCDC167, SLC39A3, IL4I1, ZBTB17, HBP1, BAZ1B, SPDL1, VDAC3, MRPL40, HIRA, SUMF2, NUB1, RIOK2, EHBP1L1, TMCC3, SDHA, CCDC127, UBB,
IFIT2, MLLT11, CDC42SE1, RASA4B, CYP19A1, PKHD1L1, CCL3L3, CCL3L1, NR1D1, UBQLN1, RPAIN, NUP88, DAAM1, SELENOI, SERF2, ATF3, LARS2, CCNL1, SERPINB1, CEP85L, POM121, PKM, RPL36, TMED4, MTF2,
CPXM1, HSDL2, ENO1, KDM1A, GCK, RPS3A, INTS7, ELOVL6, DTL, FCER2, MAL2, HLTF, LY9, FBXO5, VDAC2, LDLR, TNFSF15, HNRNPA1, CBX5, ALKBH5, GTF3A, ZNF335, USP15, ETFA, PITPNB,
UBXN8, STX6, GSE1, NEURL2, CTSA, GPR137, SARS1, WDR55, GAL3ST4, PCK1, TCAF2, TRIP4, CPPED1, CCL5, SLC14A1, GPBP1, FAM120B, MYBPHL, MRS2, ABCB6, MLST8, CACYBP, YEATS4, EHMT1, GRB2,
HNRNPH2, CD1A, MORN4, GPR84, ELL3, ABCA3, CYB561, IQGAP2, MRPS18C, HELQ, TMBIM6, RPL37, ZNF12, PTGS1, HDAC9, APC, LOC114841035, FKBP2, CBLL1, RASA4, BLOC1S4, DHDDS, ADARB1, POU5F1B, IQUB,
NUP155, RPS14, ETFDH, C4orf46, TTC32, C1orf74, PRLR, FDXACB1, CFAP68, GSTO1, ISY1-RAB43, ISY1, ASCC1, ANAPC16, LYZL6, ATP7A, SF3A3, WASHC2C, TES, GPHRB, CDKL3, TDP2, ACOT13, RPP38, ARL4A,
CREB3L3, MYPOP, PAIP2, SRSF1, PDCD6IP, COP1, NDFIP2, TMEM38A, NAGK, SLC1A5, PDE12, MIDEAS, RPS7, ZC3H8, SRSF7, ZCCHC24, VWDE, STAM2, RHAG, NOS3, INO80C, PIKFYVE, NDUFS3, KBTBD4, PDE7A,
IMPG2, SSBP2, TPT1, CREM, DCLRE1B, AP4B1, GSN, PARK7, RBM17, HTRA2, IFIT1, BRPF1, LOC388282, DNAJB12, SEC22C, TFDP1, KCTD13, ASNSD1, ASDURF, SLC38A8, SCML1, GZMA, WDR43, INTS13, FGFR1OP2,
SPPL2B, LSM7, NDUFAB1, ITFG2, LZTR1, DSN1, DYRK1B, NR3C1, ALDH3B1, TRUB2, COQ4, EXPH5, CHD1L, TACC1, DAB2, ZBTB4, POLR2A, NUP210, PRKAB2, CCDC97, DUSP6, TRAPPC9, RND3, RCBTB2, NGLY1,
SMARCD2, GFRA1, TMEM250, ATP5MC2, ARMC2, H4C5, TYROBP, UCHL5, RO60, NPRL3, ZNF148, SMCO2, USP21, TSSC4, SS18L2, CYCS, APOB, TAX1BP3, STX16, RAD23A, RAB37, CYB5A, SUPT7L, SLC4A1AP, NR1H2,
CHMP2A, SIRT5, OR2AT4, NDEL1, MTRNR2L6, LCE3A, NQO2, RABIF, ELOVL1, USP3, FAM107B, FAM149B1, ECD, MRM1, ARCN1, ZNF408, ARHGAP1, PPME1, C2CD3, TMEM43, S100A2, CCDC59, SLC35D1, SNRPE, ZBTB45,
TMEM106B, RFFL, CASP2, KLF1, MYL5, TIPE1, GMPS, TRABD, TSC1, GFI1B, E2F6, USP11, SP2, NAA35, OXSM, TXNL1, TP63, EIF1, OARD1, NFYA, POLG2, NRL, H3C2, FUS, DCAF11,
TOLLIP, UQCC6, PUM2, FBXO31, GLTPD2, BTN3A2, LAMTOR3, GRHL3, CTTN, RTL10, MTG1, INTS5, HOXB9, GNB1L, ERLIN2, RAD23B, ATP5MC3, C5AR2, AMZ2, KCNAB2, TRIM44, SH3YL1, ACP1, ATP6V1G1, ZNF165,
TIPARP, MGST2, C19orf53, SOD2, ZNFX1, BOD1L1, RPL13A, KIFAP3, UBALD2, MIA2, CCM2, UNKL, TRIM37, PIP4P1, NCOA7, AJUBA, DHRS13, MYADM, UBE2B, RANBP3, NSMCE3, CAPG, PLK1, YTHDF2, PARP8,
CYP4V2, CD55, DOK3, NUDCD2, HMMR, UTP3, SELENOT, NUP62, LAPTM4A, ATF5, MTRNR2L1, RPS12, SLC26A8, EIF2D, RAPGEF6, HP1BP3, FBP1, EMC6, GTF2H2C_2, LBR, SESN1, FASTKD4, TAOK2, PBLD, ORC4,
MBD5, HNRNPH3, SFRP5, UBFD1, RPS27L, MGRN1, GZF1, EARS2, AMPD3, BAX, UBN2, RBL1, RIMOC1, DDX39B, ABCB10, NKIRAS1, MRGPRE, KIAA1217, TMEM242, REXO4, PIK3CA, C6orf136, NDUFA2, IK, TWF2,
DHRS9, CHCHD4, MED23, BMS1, MUSK, ZGPAT, ARFRP1, MAP1LC3B, VTA1, PPP1R11, NMBR, UTP18, TJP2, MBTD1, PDAP1, BUD31, SRCAP, LOC730183, DYNC2I1, C11orf24, CENPBD1P, U2SURP, PEX3, PCGF1, ADAT2,
SEPTIN7, NANP, BCAT1, GARIN5A, EMC10, HUS1, ZCWPW1, TAF15, MEPCE, THEMIS, SYS1, KANSL3, GTF2H2, HMGB2, AKAP7, OTUD7B, MORF4L1, ID3, GNAL, BROX, AIDA, CC2D1B, ABLIM1, MRPL24, H2BC4,
H2AC6, NCOA4, SMG8, GABPB2, STX18, TMEM222, TIA1, RPS6KA1, DUXB, YARS1, SIRT6, SHISA5, FZD1, RMDN3, EIF1AD, BANF1, NOTCH1, ENTPD6, TIMM13, RRAS, FTH1, SELENOH, RCOR3, KRTCAP3, DDX18,
HPS5, GTF2H1, SMG5, SLC25A45, KDM5C, TMEM259, S100A13, CHMP7, DHX8, DYRK1A, APOC1, ZNF740, THAP5, DNAJB9, CSAD, OPA1, SLX4, KCND2, PTPN4, SLC39A7, RXRB, CLASP1, SH3BP2, MEMO1, FLOT1,
CEP68, TFAP4, RLIM, CAPS2, TARS1, MAN1B1, GPR18, FBL, KRI1, GOPC, MLLT6, RPS26, TMCO1, KLHL18, KIF9, ARHGAP4, APBB1IP, FBXW5, DDRGK1, C8G, CLIC2, TBC1D32, RELL1, ASNS, RAB5A,
EFHB, TSC22D4, HNRNPL, GTF2H2C, DMXL2, EIF2S3, SRSF3, INPP4B, HEXA, TNFRSF19, PHF19, H6PD, ZNF248, SRRM1, IST1, RMI1, HNRNPK, NOTCH2NLA, KCNH8, DENND2D, TRNAU1AP, ING5, DCAF8, CPOX, TLR4
